rRNA (guanine) methyltransferase activity
Canis lupus familiaris, Gene Ontology annotations

Catalysis of the reaction: S-adenosyl-L-methionine + rRNA = S-adenosyl-L-homocysteine + rRNA containing methylguanine.

Identifier: GO:0016435
Parent terms: is a rRNA methyltransferase activity
Child terms with annotated genes: rRNA (guanosine-2'-O-ribose)-methyltransferase activity (2)
Aspect: molecular function
Evidence codes: IBA biological aspect of ancestor; IEA electronic annotation

Genes annotated directly (3):
- MRM1 (mitochondrial rRNA methyltransferase 1): enables, IBA; IEA
- BUD23 (BUD23 rRNA methyltransferase and ribosome maturation factor): enables, IEA; IBA
- FTSJ3 (FtsJ RNA 2'-O-methyltransferase 3): enables, IBA; IEA

Further genes annotated to more specific terms (1):
MRM3
